Set: tetraspanin
Species: Homo sapiens
Database: Harmonizome dataset GeneRIF Biological Term Annotations
Set type: biological term
Association: gene-biological term associations from literature-supported statements describing functions of genes
Measurement: association by literature curation

Genes (23):
RDX, MMP14, CD37, CLDN1, PLAUR, ITGA3, CD9, EZR, TSPAN9, CD63, IGSF8, GP6, CD81, PTGFRN, TSPAN1, ALCAM, EGFR, CD82, CCL5, ITGB1, VAMP7, MSN, CD151
